# neuromuscular junction development

Organism: Sus scrofa
Source: Gene Ontology annotations
Aspect: biological process
Evidence codes: IBA biological aspect of ancestor; IEA electronic annotation

A process that is carried out at the cellular level which results in the assembly, arrangement of constituent parts, or disassembly of a neuromuscular junction.

Genes annotated directly (1):
- PDZRN3 (PDZ domain containing ring finger 3): involved in, IBA; IEA

Genes annotated directly: involved in, IBA (4):
- AGRN (agrin)
- NEDD4 (NEDD4 E3 ubiquitin protein ligase)
- PPFIBP2 (PPFIA binding protein 2)
- UTRN (utrophin)

Genes annotated directly: involved in, IEA (8):
DCTN1 ERBB3 FNTA GABPA LRRK2 MAP2K1 MUSK RAF1

Further genes annotated to more specific terms (4):
- CNTNAP1 (contactin associated protein 1)
- EFHC2 (EF-hand domain containing 2)
- F2R (coagulation factor II thrombin receptor)
- LRP4 (LDL receptor related protein 4)

Identifier: GO:0007528
Synonyms: neuromuscular junction organization
Parent terms: is a synapse organization
Child terms with annotated genes: establishment of synaptic specificity at neuromuscular junction (1); synaptic assembly at neuromuscular junction (2); skeletal muscle acetylcholine-gated channel clustering (3); neuromuscular junction development, skeletal muscle fiber (1)
